Disease: Postoperative Cognitive Dysfunction
Species: Mus musculus
Database: Rat Genome Database disease ontology annotations
Description: A short-term decline in cognitive function (especially in memory and thinking) that may last from a few days to a few weeks after major surgery.
Identifier: DOID:9006358
Synonyms: Agitated Emergence; Agitations, Emergence; Anesthesia Emergence Delirium; Emergence Agitation; Emergence Delirium; Emergence Excitement
Parent terms: is a subacute delirium; is a Postoperative Complications
Evidence codes: IDA direct assay; IEP expression pattern; IMP mutant phenotype; ISO sequence orthology

Genes annotated directly (30):
- Ager (advanced glycosylation end product-specific receptor): ISO PMID:23078219
- Agtr1a (angiotensin II receptor, type 1a): ISO PMID:24814703
- Agtr1b (angiotensin II receptor, type 1b): ISO PMID:24814703
- Akt1 (Akt serine/threonine kinase 1): treatment, ISO PMID:30221701
- App (amyloid beta precursor protein): ISO PMID:35317728 | treatment, ISO PMID:30221701; ISO PMID:33574912
- Bace1 (beta-site APP cleaving enzyme 1): treatment, ISO PMID:30221701; ISO PMID:33574912
- Bax (BCL2-associated X protein): treatment, ISO PMID:33574912
- Bcl2 (B cell leukemia/lymphoma 2): treatment, ISO PMID:33574912
- Bdnf (brain derived neurotrophic factor): treatment, IEP PMID:30232930; IEP PMID:32564283; ISO PMID:29065194; 4 more
- Casp3 (caspase 3): treatment, ISO PMID:30221701; ISO PMID:33574912
- Creb1 (cAMP responsive element binding protein 1): ISO PMID:36688960 | treatment, IDA PMID:37736695; ISO PMID:29571823
- Gdnf (glial cell line derived neurotrophic factor): ISO PMID:28918204; ISO PMID:34728231; ISO PMID:36688960 | treatment, IEP PMID:29512789; ISO PMID:25251457; ISO PMID:33324197
- Hmgb1 (high mobility group box 1): ISO PMID:23078219
- Igf1 (insulin-like growth factor 1): ISO PMID:35317728 | treatment, ISO PMID:33574912
- Igfbp7 (insulin-like growth factor binding protein 7): ISO PMID:25543030
- Il1b (interleukin 1 beta): ISO PMID:22959208; ISO PMID:23078219; ISO PMID:33390808 | treatment, ISO PMID:29571823; ISO PMID:30221701
- Il1rn (interleukin 1 receptor antagonist): treatment, ISO PMID:23077050
- Il6 (interleukin 6): ISO PMID:33390808 | treatment, ISO PMID:28684969; ISO PMID:30221701
- Ireb2 (iron responsive element binding protein 2): ISO PMID:23229539
- Mapk1 (mitogen-activated protein kinase 1): ISO PMID:36688960 | treatment, IDA PMID:37736695
- Mapk3 (mitogen-activated protein kinase 3): ISO PMID:36688960 | treatment, IDA PMID:37736695
- Mir320 (microRNA 320): ISO PMID:35317728 | treatment, ISO PMID:35317728
- Ngf (nerve growth factor): IEP PMID:30481505 | treatment, ISO PMID:29599834; ISO PMID:30481505; ISO PMID:34964700
- Nr3c1 (nuclear receptor subfamily 3, group C, member 1): ISO PMID:36637480 | treatment, ISO PMID:28086911
- Nr3c2 (nuclear receptor subfamily 3, group C, member 2): ISO PMID:33390808
- Ntrk2 (neurotrophic tyrosine kinase, receptor, type 2): treatment, IEP PMID:32564283; IMP PMID:30232930; ISO PMID:29065194
- Pik3cb (phosphatidylinositol-4,5-bisphosphate 3-kinase catalytic subunit beta): treatment, ISO PMID:30221701
- Tlr2 (toll-like receptor 2): treatment, ISO PMID:28684969; ISO PMID:32300366
- Tlr4 (toll-like receptor 4): treatment, ISO PMID:28684969; ISO PMID:32300366
- Tnf (tumor necrosis factor): ISO PMID:23078219; ISO PMID:33390808 | treatment, ISO PMID:29571823
